angiogenesis involved in wound healing
Homo sapiens, Harmonizome dataset GO Biological Process Annotations 2023

Blood vessel formation when new vessels emerge from the proliferation of pre-existing blood vessels and contribute to the series of events that restore integrity to a damaged tissue, following an injury. (Gene Ontology, GO_0060055)

Link: http://amigo.geneontology.org/amigo/term/GO_0060055
Set type: biological process
Association: gene-biological process associations from curated gene annotations
Measurement: association by literature curation

Genes (11):
- PRCP (prolylcarboxypeptidase)
- NDNF (neuron derived neurotrophic factor)
- GATA2 (GATA binding protein 2)
- CD34 (CD34 molecule)
- ITGB3 (integrin subunit beta 3)
- MCAM (melanoma cell adhesion molecule)
- SRF (serum response factor)
- ADIPOR2 (adiponectin receptor 2)
- KDR (kinase insert domain receptor)
- HPSE (heparanase)
- VEGFA (vascular endothelial growth factor A)
